Organism: Xenopus tropicalis
Source: Gene Ontology annotations
Aspect: molecular function
Evidence codes: ISS sequence or structural similarity

Genes annotated directly (1):
- osbpl9 (oxysterol binding protein like 9): enables, ISS

GO term: phosphatidylserine-phosphatidylinositol-4-phosphate exchange activity
Catalysis of the reaction: a 1,2-diacyl-sn-glycero-3-phospho-(1D-myo-inositol 4-phosphate)(out) + a 1,2-diacyl-sn-glycero-3-phospho-L-serine(in) = a 1,2-diacyl-sn-glycero-3-phospho-(1D-myo-inositol 4-phosphate)(in) + a 1,2-diacyl-sn-glycero-3-phospho-L-serine(out). This reaction results in the exchange of phosphatidylserine (PS) for phosphatidylinositol-4-phosphate (PI(4)P) between membranes.
Identifier: GO:0160270
Parent terms: is a phosphatidylserine transfer activity; is a lipid exchange activity
